Alcohol dehydrogenase, C-terminal
Saccharomyces cerevisiae, YeastEnrichr library InterPro Domains 2019

Set type: genes whose proteins contain a domain or belong to a family

Genes (14):
- ADH1 (alcohol dehydrogenase ADH1)
- ADH2 (alcohol dehydrogenase ADH2)
- ADH3 (alcohol dehydrogenase ADH3)
- ADH5 (alcohol dehydrogenase ADH5)
- ADH6 (NADP-dependent alcohol dehydrogenase)
- ADH7 (NADP-dependent alcohol dehydrogenase)
- BDH1 ((R,R)-butanediol dehydrogenase)
- BDH2 (putative dehydrogenase BDH2)
- ETR1 (enoyl-)
- SFA1 (bifunctional alcohol dehydrogenase/S-(hydroxymethyl)glutathione dehydrogenase)
- SOR1 (L-iditol 2-dehydrogenase SOR1)
- SOR2 (L-iditol 2-dehydrogenase SOR2)
- XYL2 (D-xylulose reductase XYL2)
- ZTA1 (NADPH:quinone reductase)
